Organism: Homo sapiens
Source: Enrichr library PFOCR Pathways 2023
Set type: genes read from a pathway figure of a published paper
Resource: https://pfocr.wikipathways.org/

Genes (13):
- APC (APC regulator of Wnt signaling pathway)
- AXIN2 (axin 2)
- CD44 (CD44 molecule (IN blood group))
- LEF1 (lymphoid enhancer binding factor 1)
- LGR4 (leucine rich repeat containing G protein-coupled receptor 4)
- LGR5 (leucine rich repeat containing G protein-coupled receptor 5)
- LRP5 (LDL receptor related protein 5)
- LRP6 (LDL receptor related protein 6)
- MMP7 (matrix metallopeptidase 7)
- MYC (MYC proto-oncogene, bHLH transcription factor)
- SKP1 (S-phase kinase associated protein 1)
- TCF3 (transcription factor 3)
- ZNRF3 (zinc and ring finger 3)

Set: PMC6160385 F5
Study: PMC6160385
